Gene list: PMC9538974-JCB 202111137 TableS3.xlsx-AD16 EX527 Up Genes GO BP-Unnamed 62
Species: Homo sapiens
Database: Enrichr library Rummagene signatures
Study: PMC9538974
Set type: gene sets mined from supplementary tables of open-access papers
Resource: https://rummagene.com/

Labelled up (17):
ABR ADCY9 ATP2B1 CLASP1 CYGB DLC1 GLI3 HMGB2 LIMD1 LPAR1 LRRC32 MBD3 NCK2 PLXND1 SDC4 SETX UBASH3B
